GO term: TRAMP-dependent tRNA surveillance pathway
Species: Candida albicans SC5314
Database: Gene Ontology annotations
Description: A nuclear tRNA surveillance pathway, dependent on the TRAMP exosome adaptor and the nuclear exosome.
Identifier: GO:0071038
Parent terms: is a nuclear RNA surveillance; is a tRNA surveillance
Aspect: biological process
Evidence codes: IBA biological aspect of ancestor

Genes annotated directly: involved in, IBA (7):
RRP6, CAALFM_C403740WA, CAALFM_C101160CA, RRP42, CAALFM_C109790CA, CAALFM_C106540CA, CAALFM_C209160WA
